TTC3-AS1
Homo sapiens, Enrichr library lncHUB lncRNA Co-Expression

Set type: genes whose expression correlates most with the named gene across public RNA-seq samples
Resource: https://amp.pharm.mssm.edu/lnchub/

Genes (100):
ABI2 AFF4 AKAP11 APC APPL1 ARHGAP19-SLIT1 ARHGAP35 ASH1L ATRX BCLAF1 BLTP1 BLTP3B BRWD1 C21orf140 CAPN7 CARF CCSER2 CHD6 CLASP2 CPLANE1 DCTN4 DDX6 DNAJC24 DOP1A DPP8
DPY19L3 DYNC1H1 EPC2 ERCC6L2 FAM120B FAM168A FBXW11 FKTN GIGYF2 HECTD4 KBTBD7 KDM3B KIAA0586 KIAA1143 KIDINS220 KIF2A KIF3A KLHL28 LOC102723451 LTN1 MATR3 MIB1 MKLN1 NEK1 NEK4
NF1 OPHN1 PBRM1 PIKFYVE PJA2 PTPN11 RBSN RGPD8 RLIM RTL6 RUFY2 SBF2 SCAPER SETD2 SETD5 SKIC3 SMARCC2 SON SYNJ1 TAOK1 TBC1D5 TCF12 TNKS TOGARAM1 TOP2B
TP53BP1 TRIM23 TRIP11 TTC3 UBR3 USP34 USP46 USP47 UTP14C YLPM1 ZFP14 ZFR ZMYND11 ZNF112 ZNF197 ZNF221 ZNF25 ZNF37A ZNF445 ZNF510 ZNF555 ZNF621 ZNF678 ZNF708 ZNF827
